# regulation of bipolar cell growth

Organism: Schizosaccharomyces pombe
Source: Gene Ontology annotations
Aspect: biological process
Evidence codes: IMP mutant phenotype

Any process that modulates the frequency, rate or extent of bipolar cell growth, polarized growth from both ends of a cell.

Genes annotated directly (1):
- asp1 (inositol hexakisphosphate kinase/inositol pyrophosphate synthase): involved in, IMP PMID:25254656

Further genes annotated to more specific terms (4):
- gef1 (RhoGEF for Cdc42 (Gef1))
- pom1 (DYRK family cell polarity protein kinase Pom1)
- dma1 (mitotic spindle checkpoint ubiquitin ligase Dma1)
- scd1 (RhoGEF Scd1)

Identifier: GO:0051516
Parent terms: is a regulation of unidimensional cell growth
Regulates: regulates bipolar cell growth
Child terms with annotated genes: negative regulation of bipolar cell growth (1); positive regulation of bipolar cell growth (3)
